Stilonium iodide CTD 00003659
Homo sapiens, Enrichr library DSigDB

Set type: genes related to a drug: targets, kinase assay hits, perturbation signatures and literature links
Resource: http://tanlab.ucdenver.edu/DSigDB/DSigDBv1.0/

Genes (17):
PAX8, AR, CTDSP1, CHRM5, MRGPRX1, TDP1, FGF2, CHRM4, APOBEC3A, CFTR, NFE2L2, ESR1, CYP19A1, APOBEC3G, EGR1, BAZ2B, CHRM1
